ATF1 (Saccharomyces cerevisiae): relations recorded in curated interaction databases

ATF1 interacts with CCR4 (BioGRID) [PMID 29158339]; SSA1 (IntAct) [PMID 19536198].